Transcription factor: AHR (aryl hydrocarbon receptor)
Species: Homo sapiens
Database: TFLink, small-scale evidence

Targets (22):
- CYP2B6 (cytochrome P450 family 2 subfamily B member 6): inferred by curator [TRRUST]; PMID 29087512, 19928584
- RFC3 (replication factor C subunit 3): chromatin immunoprecipitation assay, inferred by curator [GTRD, TRRUST]; PMID 29087512, 12417031, 27924024
- ABCG2 (ATP binding cassette subfamily G member 2 (JR blood group)): chromatin immunoprecipitation assay, inferred by curator [GTRD, TRRUST]; PMID 20460431, 29087512, 27924024
- FOS (Fos proto-oncogene, AP-1 transcription factor subunit): chromatin immunoprecipitation assay, electrophoretic mobility shift assay, inferred by curator [GTRD, HTRI, TRRUST]; PMID 29087512, 22900683, 10478842, 27924024
- CA9 (carbonic anhydrase 9): inferred by curator [TRRUST]; PMID 19154183, 29087512
- MFSD2A (MFSD2 lysolipid transporter A, lysophospholipid): inferred by curator [TRRUST]; PMID 29087512, 21736709
- UGT1A6 (UDP glucuronosyltransferase family 1 member A6): chromatin immunoprecipitation assay, electrophoretic mobility shift assay, inferred by curator [GTRD, HTRI, ReMap, TRRUST]; PMID 29126285, 9466822, 27924024, 29087512, 22900683
- IL6 (interleukin 6): chromatin immunoprecipitation assay, inferred by curator [GTRD, ReMap, TRRUST]; PMID 29126285, 18483242, 20511231, 27924024, 23349129, 29087512
- CCND1 (cyclin D1): chromatin immunoprecipitation assay, inferred by curator [GTRD, ReMap, TRRUST]; PMID 29126285, 29087512, 24380854, 27924024
- CYP1B1 (cytochrome P450 family 1 subfamily B member 1): chromatin immunoprecipitation assay, electrophoretic mobility shift assay, inferred by curator [GTRD, HTRI, TRRUST]; PMID 22900683, 24299737, 12801909, 19376845, 12376470, 19287966 and 5 more
- IL1B (interleukin 1 beta): chromatin immunoprecipitation assay, inferred by curator [GTRD, TRRUST]; PMID 23349129, 29087512, 27924024
- MYC (MYC proto-oncogene, bHLH transcription factor): chromatin immunoprecipitation assay, inferred by curator [FANTOM4_via_DoRothEA, GTRD, ReMap, TRRUST]; PMID 29126285, 20211142, 29087512, 27924024, 11114727, 16091746
- MT2A (metallothionein 2A): chromatin immunoprecipitation assay, inferred by curator [ReMap, TRRUST]; PMID 29087512, 29126285, 23994556
- ARNT (aryl hydrocarbon receptor nuclear translocator): chromatin immunoprecipitation assay, inferred by curator [GTRD, TRRUST]; PMID 27924024, 19255421, 18540824, 8631989, 29087512
- IL13 (interleukin 13): inferred by curator [TRRUST]; PMID 22981205, 29087512
- CYP1A1 (cytochrome P450 family 1 subfamily A member 1): chromatin immunoprecipitation assay, electrophoretic mobility shift assay, inferred by curator [GTRD, HTRI, ReMap, TRRUST]; PMID 17012224, 12213390, 29126285, 9865727, 22900683, 19376845 and 11 more
- PCNA (proliferating cell nuclear antigen): chromatin immunoprecipitation assay, inferred by curator [GTRD, TRRUST]; PMID 29087512, 12417031, 27924024
- CYP1A2 (cytochrome P450 family 1 subfamily A member 2): chromatin immunoprecipitation assay, inferred by curator [HTRI, ReMap, TRRUST]; PMID 29126285, 17785579, 21357676, 29087512, 22900683
- BRCA1 (BRCA1 DNA repair associated): chromatin immunoprecipitation assay, inferred by curator [GTRD, ReMap, TRRUST]; PMID 29126285, 29087512, 18259752, 27924024
- UGT1A1 (UDP glucuronosyltransferase family 1 member A1): inferred by curator [TRRUST]; PMID 29087512, 18172616
- AHRR (aryl hydrocarbon receptor repressor): chromatin immunoprecipitation assay, inferred by curator [GTRD, TRRUST]; PMID 18848529, 29087512, 27924024
- CCNG2 (cyclin G2): chromatin immunoprecipitation assay, inferred by curator [GTRD, ReMap, TRRUST]; PMID 27924024, 29087512, 29126285, 22596188
